Set: MP_ABNORMAL_DERMIS_PAPILLARY_LAYER_MORPHOLOGY
Species: Mus musculus
Database: MSigDB 2026.2.Mm, Mammalian Phenotype Ontology
Description: any structural anomaly of the more superficial, thin layer of the dermis that interdigitates with the epidermis
Exact source: MP:0009545

Members (6):
- Fbn1 (fibrillin 1)
- Fgfr2 (fibroblast growth factor receptor 2)
- Gorab (golgin, RAB6-interacting)
- Mpzl3 (myelin protein zero-like 3)
- Shh (sonic hedgehog signaling molecule)
- Uros (uroporphyrinogen III synthase)
